# Inherited peripheral neuropathy

Organism: Homo sapiens
Source: Enrichr library Rare Diseases AutoRIF ARCHS4 Predictions
Set type: genes associated with a disease
Resource: https://amp.pharm.mssm.edu/geneshot/

Genes (200):
ABL1 ABR ACAP3 ADD1 AGAP3 AKT1 AKT1S1 ANAPC2 ANKRD52 AP2B1 AP2M1 AP3D1 APH1A APP ARHGAP35 ARHGEF11 ARHGEF2 ATN1 ATP2A2 ATRN ATXN2L ATXN7L3 BAG6 BLTP2 BTBD2
CAMTA2 CAPNS1 CARM1 CCAR2 CD81 CDC42BPB CDK16 CENPB CHPF2 CIC CLCN7 CLPTM1 CLUH CMTR1 CNOT12 COPA COPG1 CTIF CTNNA1 CYFIP1 DAPK3 DCTN1 DDB1 DGCR2 DHX38
DLST DNAJB2 DNAJC5 DVL3 DYNC1H1 EEF2 EIF4G1 EIF4H ERF EXOC7 FAM168B FBXL19 FLII FLNA GAA GALNT2 GANAB GBF1 GCN1 GDI1 GIT1 GNB1 GNB2 GNL1 GPR107
GRINA GTF3C1 HDLBP HIRA HMGXB3 HTT HUWE1 IGF2R INF2 INPPL1 INTS1 ISY1-RAB43 KDM5C KIF1C KLC2 LAMB2 LAMP1 LASP1 LONP1 LRP1 LRRC59 LSS MAN1B1 MAP4 MAP7D1
MAPKAPK2 MEGF8 MFN2 MGAT4B MINK1 MLLT1 MOGS MPRIP MYH9 MYO1C MYO9B NACC1 NACC2 NCOR2 NDST1 NEURL4 NFE2L1 NIBAN2 NOMO1 NOMO2 NOP9 NUCB1 OGDH PACSIN2 PHRF1
PI4KA PIP5K1C PKM PLEKHM2 PLXNA1 PLXNB2 PNPLA6 PPP1R12C PPP1R9B PPP6R2 PRKACA PRKCSH PRPF8 PRRC2A PRRC2B PTPA PTPN23 RAB35 RAB5C RANGAP1 RAPGEF1 RNF40 RPTOR RUSC2 RUSF1
SBF1 SCAF1 SCYL1 SDF4 SEC16A SEC61A1 SELENON SEPTIN9 SH3BP5L SH3PXD2A SIN3B SIRPA SKI SLC12A4 SLC39A7 SLC4A2 SMG5 SPTAN1 SPTBN1 SREBF2 STRN4 SUPT6H SZRD1 TAOK2 TBC1D9B
TFE3 TIMP2 TLN1 TMEM184B TMEM63B TNPO2 TOM1L2 TPD52L2 TRIO TRPC4AP TTYH3 U2AF2 UBA1 UBR4 UPF1 USP19 USP5 VAT1 VCP WDR1 WDR81 YKT6 ZC3H7B ZDHHC5 ZSWIM8
